# photoreceptor cell maintenance

Organism: Canis lupus familiaris
Source: Gene Ontology annotations
Aspect: biological process
Evidence codes: IBA biological aspect of ancestor; IEA electronic annotation; ISS sequence or structural similarity

Any process preventing the degeneration of the photoreceptor, a specialized cell type that is sensitive to light.

Genes annotated directly (4):
- RP1L1 (RP1 like 1): involved in, IBA; IEA
- BBS12 (Bardet-Biedl syndrome 12): involved in, IBA; IEA
- RP1 (RP1 axonemal microtubule associated): involved in, IBA; IEA; ISS
- SPATA7 (spermatogenesis associated 7): involved in, IBA; IEA

Genes annotated directly: involved in, IEA (14):
- PROM1 (prominin 1)
- BBS1 (Bardet-Biedl syndrome 1)
- ADGRV1 (adhesion G protein-coupled receptor V1)
- CDH23 (cadherin related 23)
- DRAM2 (DNA damage regulated autophagy modulator 2)
- NXNL1 (nucleoredoxin like 1)
- NXNL2 (nucleoredoxin like 2)
- BBS10 (Bardet-Biedl syndrome 10)
- MAK (male germ cell associated kinase)
- CDHR1 (cadherin related family member 1)
- CLRN1 (clarin 1)
- CRB2 (crumbs cell polarity complex component 2)
- USH1G (USH1 protein network component sans)
- NPHP3 (nephrocystin 3)

Identifier: GO:0045494
Parent terms: is a multicellular organismal process; part of retina homeostasis
